MPPED1 (Homo sapiens): relations recorded in curated interaction databases

MPPED1 interacts with ANXA7 (IntAct/BioGRID) [PMID 21900206]; CCT2 (BioGRID) [PMID 33961781]; CCT3 (BioGRID) [PMID 33961781]; CCT4 (BioGRID) [PMID 33961781]; CCT5 (BioGRID) [PMID 33961781]; CCT6A (BioGRID) [PMID 33961781]; CCT6B (BioGRID) [PMID 26186194, 33961781]; CCT7 (BioGRID) [PMID 26186194, 33961781]; CIAO1 (IntAct/BioGRID) [PMID 26186194, 28514442, 33961781]; CIAO2B (BioGRID) [PMID 33961781]; CLUH (IntAct/BioGRID) [PMID 26186194, 28514442, 33961781]; COA7 (BioGRID) [PMID 33961781]; CUL4B (IntAct/BioGRID) [PMID 21145461]; DISC1 (IntAct/BioGRID) [PMID 17043677, 31413325]; DNPEP (IntAct/BioGRID) [PMID 26186194, 28514442, 33961781]; MMS19 (IntAct/BioGRID) [PMID 26186194, 28514442, 33961781]; MPPED2 (BioGRID) [PMID 26186194]; NARF (IntAct/BioGRID) [PMID 26186194, 28514442, 33961781]; NR2F1 (BIND/IntAct/BioGRID) [PMID 15604093, 26186194, 28514442, 33961781]; NR2F2 (IntAct/BioGRID) [PMID 26186194, 28514442, 33961781]; NR2F6 (BIND/IntAct/BioGRID) [PMID 15604093, 26186194, 28514442, 33961781]; PHAF1 (IntAct/BioGRID) [PMID 32296183]; PHKA1 (IntAct/BioGRID) [PMID 26186194, 28514442, 33961781]; PHKA2 (IntAct/BioGRID) [PMID 26186194, 28514442, 33961781]; PHKB (IntAct/BioGRID) [PMID 26186194, 28514442, 33961781].
MPPED1 interacts with PHKG2 (IntAct/BioGRID) [PMID 26186194, 28514442, 33961781]; SPP1 (BioGRID) [PMID 22779921]; TCP1 (BioGRID) [PMID 33961781]; TK1 (IntAct/BioGRID) [PMID 21900206]; TXNDC9 (IntAct/BioGRID) [PMID 26186194, 28514442, 33961781]; TYW1 (BioGRID) [PMID 33961781]; UCK1 (IntAct/BioGRID) [PMID 26186194, 28514442, 33961781]; UCKL1 (IntAct/BioGRID) [PMID 26186194, 28514442, 33961781]; UPRT (IntAct/BioGRID) [PMID 26186194, 28514442, 33961781]; USP33 (BioGRID) [PMID 26186194]; ZNF232 (IntAct/BioGRID) [PMID 26186194, 28514442, 33961781]; ZRANB1 (IntAct/BioGRID) [PMID 32296183].